Relations of Homo sapiens RCOR2 in MSigDB transcription factor motif sets, through Pathway Commons

RCOR2 has its expression controlled by ARNT; CEBPG; ESR1; ESRRA; GTF2A1; GTF2A2; GTF3A; HAND1; HIF1A; HNF1A; LEF1; MAX; MAZ; MEIS1; MYC; MYCN; NF1; NKX2-1; NR3C1; PAX4; POU2F1; REPIN1; RUNX1; SP1; SREBF1.
RCOR2 has its expression controlled by STAT1; TAL1; TCF12; TCF3; TCF4; TFAP2A; TFAP2C; TFCP2; TFDP1; VDR; ZBTB18; ZIC1; ZIC3; ZNF423.